monoubiquitinated histone deubiquitination
Homo sapiens, Harmonizome dataset GO Biological Process Annotations 2023

The removal of the ubiquitin group from a monoubiquitinated histone protein. (Gene Ontology, GO_0035521)

Link: http://amigo.geneontology.org/amigo/term/GO_0035521
Set type: biological process
Association: gene-biological process associations from curated gene annotations
Measurement: association by literature curation

Genes (28):
- ASXL1 (ASXL transcriptional regulator 1)
- ATXN7 (ataxin 7)
- ATXN7L3 (ataxin 7 like 3)
- ENY2 (ENY2 transcription and export complex 2 subunit)
- KAT2A (lysine acetyltransferase 2A)
- KAT2B (lysine acetyltransferase 2B)
- RNF2 (ring finger protein 2)
- SF3B3 (splicing factor 3b subunit 3)
- SF3B5 (splicing factor 3b subunit 5)
- SGF29 (SAGA complex associated factor 29)
- SUPT20H (SPT20 homolog, SAGA complex component)
- SUPT3H (SPT3 homolog, SAGA and STAGA complex component)
- SUPT7L (SPT7 like, STAGA complex subunit gamma)
- TADA2B (transcriptional adaptor 2B)
- TADA3 (transcriptional adaptor 3)
- TAF10 (TATA-box binding protein associated factor 10)
- TAF12 (TATA-box binding protein associated factor 12)
- TAF2 (TATA-box binding protein associated factor 2)
- TAF4 (TATA-box binding protein associated factor 4)
- TAF5 (TATA-box binding protein associated factor 5)
- TAF5L (TATA-box binding protein associated factor 5 like)
- TAF6 (TATA-box binding protein associated factor 6)
- TAF6L (TATA-box binding protein associated factor 6 like)
- TAF7 (TATA-box binding protein associated factor 7)
- TAF9 (TATA-box binding protein associated factor 9)
- TMEM98 (transmembrane protein 98)
- TRRAP (transformation/transcription domain associated protein)
- USP22 (ubiquitin specific peptidase 22)
